Set: ERF
Species: Homo sapiens
Database: Harmonizome dataset Pathway Commons Protein-Protein Interactions
Description: Ets2 repressor factor. Members of the ETS family of transcription factors, such as ERF, regulate cell proliferation and differentiation. They share a highly conserved DNA-binding domain, the ETS domain, that recognizes the sequence GGAA/T (de Castro et al., 1997 [PubMed 9192842]). For further information on ETS transcription factors, see ETS1 (MIM 164720).[supplied by OMIM, Mar 2008] (NCBI Entrez Gene Database, 2077)
Link: http://www.ncbi.nlm.nih.gov/gene/2077
Set type: interacting protein
Association: protein-protein associations from low-throughput or high-throughput protein-protein interaction data
Measurement: association by data aggregation

Genes (13):
CSNK1A1 EPHB2 HMGB1 MAPK1 MAPK15 MAPK3 MAPK6 MAPK7 MAPK8 PAXIP1 SUMO2 UBC XPO1
